# Interferon-gamma signaling pathway

Organism: Homo sapiens
Source: Harmonizome dataset PANTHER Pathways
Set type: pathway
Association: protein-pathway associations from curated pathways
Measurement: association by literature curation

Genes (28):
CISH, IFNG, IFNGR1, IFNGR2, JAK1, JAK2, MAPK1, MAPK10, MAPK11, MAPK12, MAPK13, MAPK14, MAPK15, MAPK3, MAPK8, MAPK9, PIAS1, PIAS2, PIAS3, PIAS4, PTPN6, SOCS2, SOCS3, SOCS4, SOCS5,
SOCS6, SOCS7, STAT1

Link: http://www.pantherdb.org/pathway/pathDetail.do?clsAccession=P00035
